Organism: Homo sapiens
Source: DisGeNET, curated associations
Class: Disease or Syndrome

Associated genes (9):
- TSHR (thyroid stimulating hormone receptor): score 0.32; CTD; 3 papers
- AQP1 (aquaporin 1 (Colton blood group)): score 0.30; CTD; 1 papers
- CAT (catalase): score 0.30; CTD; 1 papers
- GPX1 (glutathione peroxidase 1): score 0.30; CTD; 1 papers
- GSR (glutathione-disulfide reductase): score 0.30; CTD; 1 papers
- PON1 (paraoxonase 1): score 0.30; CTD; 1 papers
- SOD1 (superoxide dismutase 1): score 0.30; CTD; 1 papers
- SOD2 (superoxide dismutase 2): score 0.30; CTD; 1 papers
- CARTPT (CART prepropeptide): score 0.30; CTD; 1 papers

Disease: Primary Hyperthyroidism
UMLS: C3714618
